VN1R2 (Homo sapiens): relations recorded in curated interaction databases

VN1R2 interacts with SRP14 (IntAct/BioGRID) [PMID 30021884].